GO term: DNA repair
Species: Saccharomyces cerevisiae S288C
Database: Gene Ontology annotations
Description: The process of restoring DNA after damage. Genomes are subject to damage by chemical and physical agents in the environment (e.g. UV and ionizing radiations, chemical mutagens, fungal and bacterial toxins, etc.) and by free radicals or alkylating agents endogenously generated in metabolism. DNA is also damaged because of errors during its replication. A variety of different DNA repair pathways have been reported that include direct reversal, base excision repair, nucleotide excision repair, photoreactivation, bypass, double-strand break repair pathway, and mismatch repair pathway.
Identifier: GO:0006281
Parent terms: is a DNA metabolic process; is a DNA damage response
Child terms with annotated genes: single strand break repair (2); recombinational repair (133); DNA synthesis involved in DNA repair (2); base-excision repair (21); nucleotide-excision repair (63); pyrimidine dimer repair (1); mismatch repair (23); double-strand break repair (188); DNA alkylation repair (2); interstrand cross-link repair (12); mitochondrial DNA repair (5); DNA replication proofreading (2); UV-damage excision repair (2); protein-DNA covalent cross-linking repair (2)
Aspect: biological process
Evidence codes: IBA biological aspect of ancestor; IDA direct assay; IEA electronic annotation; IGI genetic interaction; IMP mutant phenotype; IPI physical interaction; NAS non-traceable author statement

Genes annotated directly (86):
- ACT1 (actin): involved in, NAS PMID:15607975; IDA PMID:16135807
- ARP4 (Arp4p): involved in, IDA PMID:12353039; NAS PMID:15607975; IMP PMID:15610740; IDA PMID:16135807
- ARP5 (actin-related protein ARP5): involved in, NAS PMID:15607975
- ARP8 (Arp8p): involved in, NAS PMID:15607975
- BDF1 (chromatin-binding protein BDF1): involved in, IMP PMID:7791775
- BLM10 (proteasome activator BLM10): involved in, IDA PMID:23706739
- CAC2 (Cac2p): involved in, NAS PMID:30239791
- CDC1 (putative lipid phosphatase CDC1): involved in, IMP PMID:7969142
- CSM3 (Csm3p): involved in, IGI with RAD9 PMID:16219777; IMP PMID:16219777; IDA PMID:16418273
- CTF4 (chromatin-binding protein CTF4): involved in, IMP PMID:1341195; IMP PMID:1448101; IBA
- DDR48 (DNA damage-responsive protein 48): involved in, IDA PMID:2111448; IMP PMID:2111448
- DIN7 (exodeoxyribonuclease DIN7): involved in, IDA PMID:9079876; IBA; IEA
- DNA2 (bifunctional ATP-dependent DNA helicase/ssDNA endodeoxyribonuclease DNA2): involved in, IMP PMID:10101169
- DOT1 (histone methyltransferase DOT1): involved in, IEA; IBA
- EAF1 (Eaf1p): involved in, IDA PMID:16135807; IBA
- EAF3 (Eaf3p): involved in, IDA PMID:16135807
- EAF5 (Eaf5p): involved in, IDA PMID:16135807
- EAF6 (Eaf6p): involved in, IDA PMID:16135807
- EAF7 (Eaf7p): involved in, IDA PMID:16135807
- ECO1 (Eco1p): involved in, IDA PMID:11448778
- EPL1 (Epl1p): involved in, IDA PMID:15610740; IDA PMID:16135807
- ESA1 (NuA4 histone acetyltransferase complex catalytic subunit ESA1): involved in, IMP PMID:12353039; IDA PMID:16135807; IGI with LYS20 PMID:25628362
- EXO1 (Rad2 family nuclease EXO1): involved in, IBA; IEA
- HIM1 (Him1p): involved in, IGI with APN1 PMID:15885712; IGI with PMS1 PMID:15885712
- HRR25 (serine/threonine protein kinase HRR25): involved in, IMP PMID:1887218
- HTA1 (histone H2A): involved in, IMP PMID:15781691; IEA
- HTA2 (histone H2A): involved in, IMP PMID:15781691; IEA
- IES1 (Ies1p): involved in, NAS PMID:15607975
- IES2 (Ies2p): involved in, NAS PMID:15607975
- IES3 (Ies3p): involved in, NAS PMID:15607975
- IES4 (Ies4p): involved in, NAS PMID:15607975
- IES5 (Ies5p): involved in, NAS PMID:15607975
- IES6 (Ies6p): involved in, NAS PMID:15607975
- INO80 (chromatin-remodeling ATPase INO80): involved in, IDA PMID:10952318; IMP PMID:10952318; NAS PMID:15607975; IEA; 1 more
- KRE29 (Smc5-Smc6 complex subunit KRE29): involved in, IMP PMID:15738391
- LYS20 (homocitrate synthase LYS20): involved in, IGI with TEL1 PMID:25628362; IGI with ESA1 PMID:25628362
- MGM101 (Mgm101p): involved in, IMP PMID:10209025; IEA
- MMS21 (SUMO ligase MMS21): involved in, IMP PMID:15738391; IMP PMID:7788712
- MMS4 (Mms4p): involved in, IMP PMID:9604884; IEA
- MRC1 (chromatin-modulating protein MRC1): involved in, IGI with RAD9 PMID:16219777; IMP PMID:16219777
- MRE11 (MRX complex nuclease subunit): involved in, IMP PMID:7789757
- MSH1 (mismatch repair ATPase MSH1): involved in, IMP PMID:1334021
- MSI1 (Msi1p): involved in, NAS PMID:30239791
- NHP10 (Nhp10p): involved in, NAS PMID:15607975
- NSE1 (Smc5-Smc6 complex subunit NSE1): involved in, IDA PMID:11927594; IMP PMID:15738391; IEA
- NSE3 (Smc5-Smc6 complex subunit NSE3): involved in, IMP PMID:15738391; IBA
- NSE4 (Smc5-Smc6 complex subunit NSE4): involved in, IMP PMID:15738391; IMP PMID:15752197; IEA; IBA
- NSE5 (Smc5-Smc6 complex subunit NSE5): involved in, IMP PMID:15738391
- NTG1 (bifunctional N-glycosylase/AP lyase NTG1): involved in, IDA PMID:8855249; IEA
- OGG1 (8-oxoguanine glycosylase OGG1): involved in, IMP PMID:11239005; IEA
- PAN3 (PAN-complex poly(A)-binding subunit PAN3): involved in, IDA PMID:11953437
- PCD1 (8-oxo-dGTP diphosphatase): involved in, IMP PMID:15475388
- PSO2 (DNA cross-link repair protein PSO2): involved in, IMP PMID:1736091; IMP PMID:35482533; IEA
- RAD24 (Rad24p): involved in, IEA; IBA
- RAD27 (multifunctional nuclease RAD27): involved in, IBA; IEA
- RAD28 (Rad28p): involved in, IGI with RAD16 PMID:8830695; IGI with RAD7 PMID:8830695
- RAD53 (serine/threonine/tyrosine protein kinase RAD53): involved in, IMP PMID:8355715; IEA
- RAD9 (chromatin-binding protein RAD9): involved in, IGI with MRC1 PMID:16219777; IGI with CSM3 PMID:16219777; IGI with TOF1 PMID:16219777; IGI with RAD6 PMID:2664461; 1 more
- RDH54 (DNA-dependent ATPase RDH54): involved in, IMP PMID:16831867
- RFA1 (replication factor A subunit protein RFA1): involved in, IDA PMID:1522601; IMP PMID:7862153; IMP PMID:7969128; IEA
- RFA2 (Rfa2p): involved in, IDA PMID:1522601; IMP PMID:9093844; IEA
- RFA3 (Rfa3p): involved in, IDA PMID:1522601; IMP PMID:9093844; IEA
- RFC1 (replication factor C subunit 1): involved in, IMP PMID:8770585; IEA
- RFC2 (replication factor C subunit 2): involved in, IBA; IEA
- RLF2 (Rlf2p): involved in, NAS PMID:30239791
- RRD1 (peptidylprolyl isomerase RRD1): involved in, IMP PMID:15150670; IMP PMID:9705277
- RTS1 (protein phosphatase 2A regulatory subunit RTS1): involved in, IMP PMID:31781172
- RVB1 (RuvB family ATP-dependent DNA helicase pontin): involved in, NAS PMID:15607975
- RVB2 (RuvB family ATP-dependent DNA helicase reptin): involved in, NAS PMID:15607975
- SGS1 (ATP-dependent DNA helicase SGS1): involved in, IMP PMID:24038467; IEA
- SIT4 (type 2A-related serine/threonine-protein phosphatase SIT4): involved in, IMP PMID:15150670; IEA
- SMC5 (DNA repair ATPase SMC5): involved in, IDA PMID:11927594; IMP PMID:15738391
- SMC6 (DNA repair protein SMC6): involved in, IDA PMID:11927594; IMP PMID:15738391
- SOH1 (mediator complex subunit SOH1): involved in, IPI with RAD5 PMID:8849885
- SPT10 (Spt10p): involved in, IMP PMID:17078097
- SRS2 (DNA helicase SRS2): involved in, IGI with RAD52 PMID:7768432
- SWC4 (Swc4p): involved in, IDA PMID:16135807; IEA
- TAF14 (TATA-binding protein-associated factor TAF14): involved in, NAS PMID:15607975
- TDP1 (tyrosyl-DNA phosphodiesterase 1): involved in, IMP PMID:10521354; IMP PMID:15135727; IMP PMID:16751265; IEA; 1 more
- TEL1 (DNA-binding protein kinase TEL1): involved in, IGI with LYS20 PMID:25628362; IEA
- TOF1 (Tof1p): involved in, IGI with RAD9 PMID:16219777; IMP PMID:16219777; IDA PMID:16418273; IBA
- TRA1 (histone acetyltransferase TRA1): involved in, IDA PMID:16135807
- UNG1 (uracil-DNA glycosylase): involved in, IMP PMID:1938887; IEA
- YAF9 (YEATS domain-containing protein YAF9): involved in, IDA PMID:16135807
- YEN1 (crossover junction endodeoxyribonuclease): involved in, IGI with MUS81 PMID:20106725; IDA PMID:34928393; IBA; IEA
- YNG2 (histone acetyltransferase YNG2): involved in, IDA PMID:16135807

Genes annotated directly: involved in, IEA (38):
APN1, APN2, CDC9, DMC1, DNL4, MAG1, MGS1, MGT1, MHF2, MMS22, MPH1, NTG2, PIF1, POL1, POL2, POL3, POL31, POL4, PPH3, RAD1, RAD10, RAD18, RAD30, RAD34, RAD4,
RAD50, RAD51, RAD52, RAD55, RAD57, RAD59, REV1, REV3, RRM3, SAE2, SLX1, SLX4, SSL1

Genes annotated directly: involved in, IBA (14):
RFC5, RFC3, RAD17, TOP3, REV7, MKT1, WSS1, RAD6, TFB3, DDC1, RFC4, IRC20, RAD5, MEC1

Complexes and other annotated entities (4):
- Chromatin assembly factor 1 complex: involved in, NAS PMID:30239791
- INO80 chromatin remodeling complex: involved in, NAS PMID:15607975
- Replication fork protection complex: involved in, IDA PMID:16418273
- Replication protein A complex: involved in, IDA PMID:1522601

Further genes annotated to more specific terms (189):
HMI1 MAD2 SET2 RAD26 HUR1 VPS25 AHC1 SAW1 SEN1 RTT107 TPP1 BFA1 PHR1 CHD1 MLH2 MCM7 PHO85 CTI6 FYV6 HSM3 PSY3 MCM6 SIR4 LRS4 VAM7
TAH11 HPR1 FUN30 TFB6 VPS4 SMC3 SLD2 BRE1 SIN3 ELG1 SMC1 MSC1 RAD54 JNM1 RPD3 RNH201 ARP1 SLG1 SIR2 TPK1 SSL2 ZIP1 SCC4 MCM5 FUM1
SHU2 SIR3 ABF1 BUB3 BUB1 UME1 SAC3 MUS81 SOK2 RAD3 TFB5 RIF1 CUL3 RAD2 RPT6 SNF6 RPT4 SNF2 ADA2 VPS20 RSC2 YMR114C RSC30 PAP2 LIF1
POL30 PDS1 RAD7 MMS1 PSF2 REC8 CST9 YRA1 MEC3 TFB1 IRC4 HST3 RAD16 HRT1 SPO11 ULS1 SFH1 PMS1 BUB2 CBF1 NUP120 MEI5 MCK1 NUM1 TFB2
MLH1 ECM11 SLT2 CDC28 NUP188 DOA1 VPS28 NUP133 VPS1 SUB2 MSH3 IRC9 RPB9 PRI2 TFB4 YKU70 SDC1 RSC8 DUF1 RAD14 MLH3 SLD3 MSH2 NUP84 CHL1
HNT3 MSH6 DPB11 MCM2 RAD23 RTT109 CTF18 RNH202 HRQ1 VPS41 NUP145 PSF1 MCM10 MCD1 PSF3 THP1 MCM3 ELC1 POL32 SNF5 CCL1 SNF12 DUN1 HAT1 RMI1
STH1 PDR10 NEJ1 XRS2 KIN28 DOT6 CSM2 CDC45 HHT1 RTT105 MCM4 HHT2 RSC1 SEM1 IRC19 SAP30 VPS75 ELA1 SLD5 VPS3 ESC2 SCC2 RNH203 YKU80 EXO5
SUB1 PDS5 CDC7 SHU1 SNF8 SAE3 NUP60 SWR1 THO2 PAF1 RTF1 HST4 RAD33 MSH5
